Organism: Danio rerio
Source: Alliance of Genome Resources disease annotations
Evidence codes: IEA electronic annotation

Associated genes (1):
- abca12 (ATP binding cassette subfamily A member 12): implicated via orthology, IEA based on ABCA12 (Hsa)

Disease: autosomal recessive congenital ichthyosis 4A
An autosomal recessive congenital ichthyosis characterized by generalized ichthyosis and ectropion that has material basis in homozygous or compound heterozygous mutation in the ABCA12 gene on chromosome 2q35.
Identifier: DOID:0060712
Synonyms: ARCI4A; Ichthyosis congenita 2B; ichthyosis congenita IIB; ICR2B; lamellar ichthyosis 2; lamellar ichthyosis, type 2
Parent terms: is a autosomal recessive congenital ichthyosis
